Organism: Mus musculus
Source: TransmiR v3, literature

Activated microRNAs (6):
- mmu-mir-106b: PMID 24349434
- mmu-mir-23a: PMID 25476774
- mmu-mir-24-2: PMID 25476774
- mmu-mir-25: PMID 24349434
- mmu-mir-27a: feedback loop; PMID 25476774
- mmu-mir-93: feedback loop; PMID 24349434

Transcription factor: Smad1 (SMAD family member 1)
